GO term: cyclin-dependent protein serine/threonine kinase regulator activity
Species: Candidozyma auris
Database: Gene Ontology annotations
Description: Modulates the activity of a cyclin-dependent protein serine/threonine kinase, enzymes of the protein kinase family that are regulated through association with cyclins and other proteins.
Identifier: GO:0016538
Parent terms: is a cyclin-dependent protein kinase regulator activity
Child terms with annotated genes: cyclin-dependent protein serine/threonine kinase activator activity (4)
Aspect: molecular function
Evidence codes: IEA electronic annotation

Genes annotated directly (2):
- B9J08_003115: enables, IEA
- CJI97_003187: enables, IEA

Further genes annotated to more specific terms (3):
B9J08_002048, B9J08_003856, B9J08_005250
